FOXQ1 (forkhead box Q1)
Homo sapiens, ChEA3 tissue library, hematopoietic

Content: genes co-expressed with the factor in samples of this tissue

Co-expressed genes (300):
DPYSL3, COL6A2, IFI6, DNER, IGFBP4, TERT, ATOH8, SERINC2, MMP2, LOXL1, HAS1, CHPF, COL13A1, FAM20C, SRPX, ITGA3, TMEM158, STX1A, SPEG, ZBTB45P2, CTSL, PCDHGA2, RCN3, SECTM1, PRRX2,
MMP14, RP11-295K3.1, COL6A1, MAGEC2, STC2, EMILIN1, ANGPTL2, ENG, COL6A3, ADAMTS5, COL16A1, HRCT1, HTRA1, TUBB3, MXRA8, NIBAN2, AGRN, CYP24A1, RP11-100G15.7, GPR39, ZP3RP, GLIS1, PCOLCE, P3H3, AKR1B1,
FKBP10, TEX13B, OR10J6P, GAS6, LCE1E, CEP170B, TGFBI, ABLIM3, DCBLD2, LY6E, FOXC2, SNED1, VEGFA, PLIN4, G6PD, PCBP4, CCDC85B, SSC5D, WNT5A, BASP1, LAMC1, SH3PXD2B, LRP1, NPAS2, PCDHGA4,
WLS, ADAMTS15, CTB-60B18.15, FHOD3, IQCJ-SCHIP1, OLFML2B, COL7A1, FZD8, NQO1, LCE1F, LAMA4, LAMB1, B3GNT9, QSOX1, LCE1B, IRX2-DT, CA12, MRC2, SEMA3F, SOX9, APOC3, VASN, KAZALD1, PAPPA, ITGA5,
HEPH, PYGB, MT2A, SNPH, TPM2, CAVIN3, TNS2, FN1, IRS1, LTBP3, MRGPRF, KPRP, DMBT1, TSPAN4, DKK3, ITGB5, SHC1, CLMP, IGFBP6, CARD10, CD151, RP11-5A19.5, GALNT5, APOA5, MCAM,
TFPI2, ANPEP, TGM2, DLX2, NHERF2, ADRA1B, FIBIN, EPHA2, GPC1, OR7C1, SLC1A1, TNFRSF12A, HAO1, RP11-760D2.10, SFRP1, ITGA11, RP11-350J20.9, TPBG, TBC1D16, HOXD4, SLC16A3, NTM, PLOD1, FJX1, AC009336.19,
PRR7, GLIS2, PLEC, FZD2, CNOT12, DVL1, EDNRA, NT5E, PAMR1, LRRC17, SIX5, EFEMP2, TWIST2, TRIOBP, IFNE, SYDE1, SPSB1, RIN1, PTGES, PLXNA1, CD163L1, HOXC10, PDLIM4, PLEKHN1, ARHGEF25,
BCHE, TRARG1, CGB8, CD276, CITED4, EVC, HELZ2, TIMP2, BDNF, SIX2, UCN2, LAMB2, COL1A2, AMOTL2, STC1, ITGA2, SDF4, SCARF2, MT1L, MTCL1, ANTXR1, ID4, CTXN1, RTN4RL1, CPNE7,
C10orf62, ANGPTL4, BCL9L, NLGN2, PAPPA2, RAB11FIP5, PHLDA1, RTL8C, PC, PLPPR4, DCN, RP11-106M3.5, TNC, EFS, PEDS1-UBE2V1, LIMK1, CIDEC, NFE2L1, CERCAM, IFNWP19, CH17-478G19.2, ADGRF4, LTBP1, SH3BP4, RPS6KA2,
GPD1, RP11-834C11.12, LURAP1L, PTPRU, LRRC73, ABCC3, MEDAG, IFITM10, SCAF1, COL4A5, PSG4, FBN1, PHC2, HMGA2, LYPD1, GGN, ITGB1, LMF2, IER5L, AP1S1, KCNMA1, COPZ2, TMEM59L, KLC2, PCDHB8,
SERPINE2, RASD2, CDH20, APP, CHPF2, CLSTN1, SPHK1, MAST2, FAM234A, GGTLC4P, ARMCX2, PROK1, GPR37, KIRREL1, IFNWP2, HPCAL1, ZCCHC24, RP11-481L19.2, ATN1, SLC39A7, AC090094.1, LGALS3BP, FOSL1, ADM, IFITM3,
FSTL1, LTBP2, IGF2BP3, TGFBR2, NACC1, HSPE1P21, STEAP1B, DRAP1, ACTN4, FIBCD1, CTB-60B18.6, RRAS, PERM1, MTSS2, UNC93B5, RRBP1, TIMP1, CBARP, PXDN, SMOC1, PLPP3, EPHX1, TENM3, TRNP1, MYADML2
